# JUN kinase kinase kinase activity

Organism: Homo sapiens
Source: miEAA, miRPathDB GO Molecular function mature

microRNAs (1):
hsa-miR-199a-5p
